# 6-deoxy-6-sulfofructose-1-phosphate aldolase activity

Organism: Escherichia coli K-12
Source: Gene Ontology annotations
Aspect: molecular function
Evidence codes: IBA biological aspect of ancestor; IDA direct assay; IEA electronic annotation

Catalysis of the reaction 6-deoxy-6-sulfofructose-1-phosphate = 3-sulfolactaldehyde + dihydroxyacetone phosphate.

Genes annotated directly (1):
- yihT (6-deoxy-6-sulfofructose-1-phosphate aldolase): enables, IDA PMID:24463506; IEA; IBA

Identifier: GO:0061595
Parent terms: is a aldehyde-lyase activity
